mir-941
Homo sapiens, miEAA, miRBase Family precursor

microRNAs (5):
hsa-mir-941-1, hsa-mir-941-2, hsa-mir-941-3, hsa-mir-941-4, hsa-mir-941-5
